Organism: Homo sapiens
Source: Enrichr library Orphanet Augmented 2021
Set type: genes associated with a disease
Resource: http://www.orphadata.org/

Genes (101):
AOX1, ARHGAP23, BGN, BMP1, C1QTNF1, C1R, CAV1, CAVIN1, CAVIN3, CD151, CD276, CD59, CD63, COL12A1, COL1A1, COL4A2, COL6A1, COPZ2, CSPG4, CTSB, CYB5R3, DAB2, ECM1, EHD2, EMILIN1,
EMP1, ENG, EPAS1, ETV5, FAM114A1, FAP, FKBP9, FN1, GAS6, GNG12, GPNMB, HRH1, HSPB1, HSPG2, HTRA1, IGFBP6, ITGBL1, KIFC3, LAMB2, LAMB3, LMNA, LRRC15, LTBP2, LUM, MICALL2,
MMP1, MMP14, MMP19, MMP2, MMP3, MRC2, MRGPRF, MYO1C, NIBAN2, NNMT, P4HA2, PCDHGC3, PCOLCE, PDLIM4, PEA15, PLAT, PLAU, PLOD1, PMP22, PPIC, PXDC1, QSOX1, RAB13, RAB7B, RHBDF1,
RND3, S100A13, S100A16, S100A3, SBSN, SERPINB7, SERPINE1, SHB, SMTN, SNAI2, SNX33, SPRED2, SRPX, SRPX2, SSC5D, STARD13, SYNC, TGFB1I1, THBS2, TIMP3, TM4SF1, TNC, TRIP10, TUBB6, UCN2,
VEGFC

Gene set: Lipoid proteinosis ORPHA:530
